NAD+ nucleosidase activity
Gallus gallus, Gene Ontology annotations

Catalysis of the reaction: NAD+ + H2O = ADP-D-ribose + nicotinamide + H+.

Identifier: GO:0003953
Synonyms: beta-NAD(+) glycohydrolase activity; diphosphopyridine nucleosidase activity; DPNase activity; NAD glycohydrolase activity; NAD nucleosidase activity; NAD(+) glycohydrolase activity
Parent terms: is a hydrolase activity, hydrolyzing N-glycosyl compounds
Aspect: molecular function
Evidence codes: IBA biological aspect of ancestor; IEA electronic annotation

Genes annotated directly (2):
- SIRAL1 (SIR2 antiphage like 1): enables, IEA
- SARM1 (sterile alpha and TIR motif containing 1): enables, IEA; IBA
